GO term: negative regulation of gluconeogenesis
Species: Macaca mulatta
Database: Gene Ontology annotations
Description: Any process that stops, prevents, or reduces the frequency, rate or extent of gluconeogenesis.
Identifier: GO:0045721
Synonyms: down regulation of gluconeogenesis; down-regulation of gluconeogenesis; downregulation of gluconeogenesis
Parent terms: is a regulation of gluconeogenesis; is a negative regulation of biosynthetic process; is a negative regulation of carbohydrate metabolic process; is a negative regulation of small molecule metabolic process
Regulates: negatively regulates gluconeogenesis
Aspect: biological process
Evidence codes: IBA biological aspect of ancestor; IEA electronic annotation; ISS sequence or structural similarity

Genes annotated directly (2):
- ADIPOQ (adiponectin, C1Q and collagen domain containing): involved in, ISS
- C1QTNF12 (C1q and TNF related 12): involved in, IBA

Genes annotated directly: involved in, IEA (11):
C1QTNF3, CRY1, EP300, GCK, KAT2A, MTCL2, NR0B1, PGP, SIK1, SIRT6, USP7
